Linsidomine
Homo sapiens, DSigDB

Evidence: ChEMBL activity

Targets (2):
- EHMT2 (euchromatic histone lysine methyltransferase 2): Potency 8912.5 nM
- HSD17B10 (hydroxysteroid 17-beta dehydrogenase 10): Potency 12589.3 nM
